Organism: Homo sapiens
Source: Harmonizome dataset Pathway Commons Protein-Protein Interactions
Set type: interacting protein
Association: protein-protein associations from low-throughput or high-throughput protein-protein interaction data
Measurement: association by data aggregation

Genes (437):
A1CF, ACLY, ADD1, ADD3, AIMP1, AIMP2, ALYREF, ANKRD30B, API5, APP, ASF1A, ASPH, ATIC, AUH, BANF1, BCLAF1, BPIFC, BUD23, BYSL, C19orf53, C1QBP, CAMSAP3, CAPRIN1, CCAR1, CCDC59,
CDC5L, CDK2, CELF1, CENPV, CGGBP1, CHCHD1, CIRBP, CMAS, CNBP, COBLL1, CPSF1, CPSF2, CPSF6, CPSF7, CRYZ, CSDE1, CSTF1, CSTF2, CSTF3, CTNND1, CWF19L1, DARS1, DAZAP1, DBR1, DCXR,
DDB1, DDB2, DDX1, DDX17, DDX18, DDX21, DDX3X, DDX3Y, DDX42, DDX5, DDX54, DDX6, DECR1, DECR2, DHRS2, DHX15, DHX37, DHX9, DIS3, DKC1, DNAJC9, DPY30, DRG1, DTYMK, DUS3L,
EEF1E1, EFTUD2, EHHADH, EIF2AK2, EIF2S1, EIF2S2, EIF2S3, EIF3A, EIF3F, EIF4B, EIF4G1, EIF4H, ELAVL1, EMG1, EML4, EPB41L2, EPB41L5, EPRS1, ERI1, ESRP2, EWSR1, EXOSC4, EXOSC6, FASTKD2, FBL,
FEN1, FN1, FUBP1, FUBP3, FUS, FXR1, G3BP1, G3BP2, GAR1, GEMIN2, GEMIN5, GRB7, GRSF1, GRWD1, GTF2B, GTF2E2, GTF2I, GUF1, H1-0, H1-10, H1-2, H1-4, H1-5, H3-3A, H4C6,
HDLBP, HEXIM1, HEXIM2, HKDC1, HMGB1, HMGB2, HMGB3, HNF4A, HNRNPA0, HNRNPA1, HNRNPA2B1, HNRNPA3, HNRNPAB, HNRNPD, HNRNPDL, HNRNPF, HNRNPH1, HNRNPH2, HNRNPH3, HNRNPK, HNRNPL, HNRNPLL, HNRNPM, HNRNPR, HNRNPU,
HSCB, HSD17B8, HSDL2, HSPA1B, HSPA8, HSPA9, IARS1, IGF2BP1, IGF2BP2, IGF2BP3, IK, ILF2, ILF3, IMP3, ISY1, KARS1, KHDRBS1, KHSRP, KPNB1, LAD1, LARS1, LDHA, LIG3, LIN28B, LRPPRC,
LRRC59, LSM1, LSM14A, LSM14B, LSM2, LSM3, LSM4, LSM6, LSM7, LUC7L, LUC7L2, LUC7L3, LYZ, MAP4, MARCKS, MARCKSL1, MARK2, MARS1, MATR3, MCM3, MCM5, MDC1, METTL16, MGME1, MICU1,
MOGS, MORF4L2, MPG, MPHOSPH10, MRM1, MRPL11, MRPL22, MRPS2, MRPS23, MRPS9, MSH2, MSH3, MSH6, MSI2, MTDH, MTREX, MYBBP1A, NAA38, NELFB, NFATC2IP, NME4, NMT1, NOA1, NOB1, NOLC1,
NONO, NOP9, NPLOC4, NSUN2, NSUN4, NUCLEOLIN, NUDT21, NXF1, PABPN1, PARP1, PATL1, PBXIP1, PCBP1, PCBP2, PCBP3, PDF, PECR, PEG10, PEG3, PES1, PLK1, PLRG1, PNN, POLB, POLD1,
POLDIP3, POLG, POLR1C, POLR2E, POLR2H, POLR3A, POLR3B, POLR3C, POLR3D, POLR3E, POLR3F, POLRMT, POP5, PPP1CA, PRKDC, PRPF19, PRPF31, PRRC2A, PSPC1, PTBP1, PTBP3, PTRH2, PUF60, PUS7, QARS,
QKI, RAMAC, RARS1, RBM10, RBM12, RBM14, RBM15, RBM19, RBM27, RBM3, RBM39, RBM4, RBM42, RBMX, RECQL, RFC1, RFC2, RFC3, RFC4, RNMT, RPA1, RPA2, RPA3, RPL17, RPL19,
RPL22, RPL23, RPL23A, RPL24, RPL26, RPL26L1, RPL27A, RPL3, RPL31, RPL32, RPL35, RPL36A, RPL38, RPL5, RPL8, RPP30, RPS10, RPS11, RPS12, RPS13, RPS14, RPS15A, RPS17, RPS18, RPS2,
RPS23, RPS24, RPS25, RPS26, RPS27, RPS28, RPS29, RPS3, RPS3A, RPS4X, RPS4Y1, RPS4Y2, RPS6, RPS7, RPS8, RPS9, RPUSD2, RRP12, RSL1D1, RTCA, RTCB, RTRAF, SART1, SDAD1, SERBP1,
SF1, SF3A3, SF3B1, SF3B2, SF3B3, SFPQ, SGPL1, SHMT2, SLIRP, SMARCC1, SMU1, SND1, SNRNP200, SNRPA1, SNRPB2, SNRPD1, SNRPD2, SNRPD3, SPATS2L, SREK1, SRP14, SRP9, SRRT, SRSF1, SRSF11,
SRSF2, SRSF3, SRSF4, SRSF5, SRSF6, SRSF7, SSB, SSBP1, STAU1, STRAP, STRBP, SUB1, SUPT5H, SYNCRIP, SYNE1, TAF15, TARDBP, TBL2, TFAM, TFB2M, TFPI, THRAP3, TIA1, TIAL1, TMEM214,
TOP1, TRA2A, TRA2B, TRIM25, TRIM28, TRIM56, TRMT112, TRMT2A, TRMT6, TRMT61A, TSLIG3A, TSLIG3B, TSLIG3C, TTN, TUBB, U2AF1, U2AF2, UBAP2L, UHRF1, UPF1, USP10, USP39, USP7, XRCC1, XRCC5,
XRCC6, XRN2, YBX1, YBX3, YTHDF1, YTHDF2, ZC3H15, ZC3H4, ZC3HAV1, ZFP91, ZNF787, ZRANB2

Set: C2orf49
chromosome 2 open reading frame 49.  (NCBI Entrez Gene Database, 79074)
Link: http://www.ncbi.nlm.nih.gov/gene/79074
